Organism: Caenorhabditis elegans
Source: WormBase development annotations

Genes expressed at this stage (7):
- bli-4 (Endoprotease bli-4): WBPaper00035164
- bli-5 (Kunitz-type protein bli-5): WBPaper00035164
- chs-2 (Chitin synthase chs-2;chitin synthase): WBPaper00004881
- lin-42 (PAS domain-containing protein;Period protein homolog lin-42): WBPaper00040467
- nhr-165 (Nuclear receptor domain-containing protein): WBPaper00038232
- rnf-5 (E3 ubiquitin ligase rnf-5;RING finger protein 5;RING-type E3 ubiquitin transferase): WBPaper00036136
- unc-5 (Netrin receptor unc-5): WBPaper00035457

Further genes annotated to more specific terms (1):
lin-46

Life stage: L2-L3 molt Ce
The stage when an animal shifts from L2 larva to L3 larva. It includes the synthesis of new cuticle, cease of phrayngeal pumping during a lethargus stage, and the shed off of old cuticle.
Identifier: WBls:0000029
Parent terms: is a occurrent; is a C. elegans life stage occurring during larval stage; part of larva Ce
Child terms with annotated genes: L2-L3 lethargus Ce (1)
